2-(3-amino-3-carboxypropyl)histidine synthase complex
Canis lupus familiaris, Gene Ontology annotations

A protein complex capable of catalysing the transfer of the 3-amino-3-carboxypropyl group from S-adenosyl-L-methionine (SAM) to the histidine residue of translation elongation factor 2 (EF2), which is the first step in the biosynthesis of diphthamide. The complex is a Dph2 homodimer in archaea and a Dph1-Dph2 heterodimer in eukaryotes.

Identifier: GO:0120513
Synonyms: Dph1-Dph2 complex
Parent terms: is a transferase complex
Aspect: cellular component
Evidence codes: IEA electronic annotation

Genes annotated directly (1):
- DPH2 (diphthamide biosynthesis 2): part of, IEA
